# T cell differentiation

Organism: Mus musculus
Source: Gene Ontology annotations
Aspect: biological process
Evidence codes: IBA biological aspect of ancestor; IDA direct assay; IEA electronic annotation; IGI genetic interaction; IMP mutant phenotype; ISO sequence orthology; ISS sequence or structural similarity; TAS traceable author statement

The process in which a precursor cell type acquires characteristics of a more mature T-cell. A T cell is a type of lymphocyte whose definin characteristic is the expression of a T cell receptor complex.

Genes annotated directly (59):
- Prex1 (phosphatidylinositol-3,4,5-trisphosphate-dependent Rac exchange factor 1): acts upstream of or within, IGI with Vav1 PMID:21178006
- Rag2 (recombination activating gene 2): acts upstream of or within, IMP (results in acquisition of features of T cell) PMID:11980719; IMP PMID:14595002
- Il7r (interleukin 7 receptor): acts upstream of or within, IGI with Bcl2 PMID:9215624; IMP (occurs in spleen; results in acquisition of features of T cell) PMID:9215624; IMP (occurs in thymus; results in acquisition of features of T cell) PMID:9215624
- Kdelr1 (KDEL (Lys-Asp-Glu-Leu) endoplasmic reticulum protein retention receptor 1): acts upstream of or within, IMP PMID:26438836
- Traf3ip2 (TRAF3 interacting protein 2): involved in, IMP PMID:22585710
- Bcl11b (B cell leukemia/lymphoma 11B): involved in, IEA
- Cyrib (CYFIP related Rac1 interactor B): acts upstream of or within, IMP PMID:39158947
- Jag2 (jagged 2): involved in, IEA; ISO
- Ascl2 (achaete-scute family bHLH transcription factor 2): acts upstream of or within, IMP PMID:31539517
- Egr1 (early growth response 1): acts upstream of or within, IMP PMID:12165491
- Tcirg1 (T cell, immune regulator 1, ATPase, H+ transporting, lysosomal V0 protein A3): acts upstream of or within, IMP PMID:15294947
- Ptpn2 (protein tyrosine phosphatase, non-receptor type 2): involved in, IMP PMID:9271584
- Bcl2a1d (B cell leukemia/lymphoma 2 related protein A1d): acts upstream of or within, IMP PMID:15728238
- Fosl2 (fos-like antigen 2): acts upstream of or within, IDA PMID:32610127
- Ptprc (protein tyrosine phosphatase receptor type C): involved in, IMP (occurs in small intestine; occurs in large intestine) PMID:15557316; IMP PMID:8334701
- Bcl2 (B cell leukemia/lymphoma 2): acts upstream of or within, IMP (results in acquisition of features of T cell) PMID:8170972; IGI with Il7r PMID:9215624
- Nfatc3 (nuclear factor of activated T cells, cytoplasmic, calcineurin dependent 3): acts upstream of or within, IMP PMID:9768749
- Tgfb1 (transforming growth factor, beta 1): acts upstream of or within, IMP (occurs in lymph node) PMID:17481928
- Prr7 (proline rich 7 (synaptic)): involved in, IMP (occurs in thymus; results in acquisition of features of CD4-positive, alpha-beta thymocyte) PMID:27657535
- Kit (Kit proto-oncogene receptor tyrosine kinase): involved in, IMP PMID:12354381
- Lfng (LFNG O-fucosylpeptide 3-beta-N-acetylglucosaminyltransferase): involved in, IMP PMID:19217325
- Zbtb35 (zinc finger and BTB domain containing 35): involved in, IMP PMID:26136427
- Cd4 (CD4 antigen): involved in, IEA; ISO; ISS PMID:1533274
- Dll4 (delta like canonical Notch ligand 4): involved in, IDA PMID:15146182
- Muc19 (mucin 19): acts upstream of or within, IMP PMID:31539517
- Gphr (golgi pH regulator): involved in, IMP PMID:32220963
- Lep (leptin): involved in, IMP PMID:9732873
- Itpripl1 (inositol 1,4,5-triphosphate receptor interacting protein-like 1): acts upstream of or within, IMP PMID:38614099
- Vav1 (vav guanine nucleotide exchange factor 1): acts upstream of or within, TAS PMID:11070165; IGI with Prex1 PMID:21178006
- Tbx21 (T-box 21): acts upstream of or within, IMP PMID:20399120
- Kat7 (K(lysine) acetyltransferase 7): involved in, IMP PMID:27733580
- Hs1bp3 (HCLS1 binding protein 3): acts upstream of or within, TAS PMID:10590261
- Lck (lck proto-oncogene, Src family tyrosine kinase): involved in, ISS; IBA; IEA; ISO
- Wwp1 (WW domain containing E3 ubiquitin protein ligase 1): involved in, TAS PMID:11375995
- Lepr (leptin receptor): involved in, IMP PMID:9732873
- Patz1 (POZ (BTB) and AT hook containing zinc finger 1): acts upstream of or within, IDA (results in acquisition of features of T cell) PMID:16491076
- Nfkbiz (nuclear factor of kappa light polypeptide gene enhancer in B cells inhibitor, zeta): involved in, IMP PMID:26019294; IMP PMID:31182790
- Lmbr1l (limb region 1 like): involved in, IMP PMID:31073040
- Ptpn22 (protein tyrosine phosphatase, non-receptor type 22 (lymphoid)): acts upstream of or within, IMP PMID:14752163
- Nhej1 (non-homologous end joining factor 1): involved in, IEA; ISO; ISS PMID:16439204
- Pknox1 (Pbx/knotted 1 homeobox): acts upstream of or within, IMP (occurs in thymus; results in acquisition of features of T cell) PMID:16314502
- Sp3 (trans-acting transcription factor 3): acts upstream of or within, IMP PMID:12676787
- Ctnnb1 (catenin beta 1): acts upstream of or within, IMP (occurs in spleen) PMID:14608382
- Gimap1 (GTPase, IMAP family member 1): acts upstream of or within, IMP (occurs in spleen; results in acquisition of features of CD4-positive, alpha-beta T cell) PMID:20194894; IMP (occurs in spleen; results in acquisition of features of CD8-positive, alpha-beta T cell) PMID:20194894; IMP (occurs in lymph node; results in acquisition of features of CD4-positive, alpha-beta T cell) PMID:20194894; IMP (occurs in lymph node; results in acquisition of features of CD8-positive, alpha-beta T cell) PMID:20194894
- Lipa (lipase A, lysosomal acid type): acts upstream of or within, IMP PMID:19179613
- Stat6 (signal transducer and activator of transcription 6): involved in, IEA
- Hmga1 (high mobility group AT-hook 1): acts upstream of or within, IMP PMID:15713121
- Itpkb (inositol 1,4,5-trisphosphate 3-kinase B): acts upstream of or within, IMP PMID:14517551
- Gata3 (GATA binding protein 3): acts upstream of or within, IDA PMID:7956841; ISO PMID:8088776
- Runx2 (runt related transcription factor 2): acts upstream of or within, IDA PMID:7862157
- Chd7 (chromodomain helicase DNA binding protein 7): involved in, IEA; ISO
- Ikzf1 (IKAROS family zinc finger 1): acts upstream of or within, IMP PMID:7923373 | involved in, IEA
- Sox4 (SRY (sex determining region Y)-box 4): involved in, IMP PMID:9174623
- Ppp3cb (protein phosphatase 3, catalytic subunit, beta isoform): acts upstream of or within, IMP PMID:12091710
- Bcl11a (BCL11 transcription factor A): acts upstream of or within, IMP PMID:12717432 | involved in, IEA
- Ikzf3 (IKAROS family zinc finger 3): involved in, IMP PMID:34155405; IEA
- Fadd (Fas associated via death domain): involved in, TAS PMID:18309324
- Enpp1 (ectonucleotide pyrophosphatase/phosphodiesterase 1): involved in, IMP PMID:23169635
- Rhoh (ras homolog family member H): involved in, IDA PMID:17028588; IDA PMID:17119112

Further genes annotated to more specific terms (157):
Psap, Tmem98, Jmjd6, Dnaja3, Tcf3, Blm, Flt3, Rc3h1, Cd8a, Foxn1, Ripk3, Traj18, Stat5b, Rsad2, Sox13, Ifitm2, Irf1, Sema4a, Ly9, Adam17, Otud5, Zap70, Rpl22, Zbtb7b, Tcra,
Tnfsf8, Tsc1, Stat3, Il12a, Atf2, Atp7a, Zfp36l1, Abl1, Aire, Scart1, Cd3d, Gadd45g, Ifng, Stat4, Icosl, Tbk1, Foxp3, Itk, Ccr7, Gli3, Fas, Il12rb2, Satb1, Mink1, Mpzl2,
Myb, Il6ra, Anxa1, Abl2, Ifitm3, Armc5, Slamf6, Rps6, Mtor, Il6, Shh, Nkx2-3, Braf, Jak2, Mr1, Cd28, Syk, Ncaph2, Zfp36l2, Zbtb46, Il21, Kctd9, Cyld, Rag1, Ptcra,
Clec4d, Dock2, Themis, Ccr9, Ptger4, Il7, Rhoa, H2-DMa, Foxp1, Rabl3, Card11, Hmgb1, Fut7, Spi1, Ncor1, Fzd5, Irf4, Btnl1, Relb, Wnt1, Pdp2, Il15, Clec4e, Cd3g, Lef1,
Fzd7, Eomes, Trp53, B2m, Batf, Btnl6, Atg5, Il18r1, Srf, Cracr2a, Il12b, Tox, Gpr18, Bcl3, Fzd8, Cdk6, Cd74, Kmt2a, Psmb11, Cd1d1, Fcer1g, Pik3r1, Il12rb1, Xrcc4, Lig4,
Prkdc, Stat5a, Gpr183, Usp44, Stk11, Ccr6, Rora, Txk, Zbtb1, Cd3e, Apc, Igtp, Il10, Ctsl, Wnt4, Spn, Icos, Pax1, Yy1, Entpd7, Men1, Scart2, Pla2g2d, Skint1, Tcf7,
Il4, Prdm16, Mafb, Gba1, Rc3h2, Nkap, Rorc

Identifier: GO:0030217
Synonyms: T lymphocyte differentiation; T-cell differentiation; T-lymphocyte differentiation
Parent terms: is a lymphocyte differentiation; is a T cell activation
Child terms with annotated genes: T cell differentiation involved in immune response (44); T cell lineage commitment (31); somatic diversification of T cell receptor genes (5); pro-T cell differentiation (3); T cell differentiation in thymus (65); extrathymic T cell differentiation (3); gamma-delta T cell differentiation (7); T cell selection (53); cytotoxic T cell differentiation (1); regulatory T cell differentiation (12); alpha-beta T cell differentiation (93); exhausted T cell differentiation (11)
